slc38a5
Homo sapiens, Harmonizome dataset GeneRIF Biological Term Annotations

solute carrier family 38, member 5. The protein encoded by this gene is a system N sodium-coupled amino acid transporter. The encoded protein transports glutamine, asparagine, histidine, serine, alanine, and glycine across the cell membrane, but does not transport charged amino acids, imino acids, or N-alkylated amino acids. Alternative splicing results in multiple transcript variants, but the full-length nature of some of these variants has not been determined. [provided by RefSeq, Aug 2013] (NCBI Entrez Gene Database, 92745)

Set type: biological term
Association: gene-biological term associations from literature-supported statements describing functions of genes
Measurement: association by literature curation

Genes (2):
FTSJ1, SLC38A5
